Solenopsis invicta virus 3: curated Gene Ontology annotations
Source: UniProt-GOA
Evidence codes: ISS sequence or structural similarity

ATP hydrolysis activity (molecular function, GO:0016887)
- C1JCT2 (Polyprotein-FSD): enables, ISS
- C1JCT1 (Polyprotein): enables, ISS
